Organism: Homo sapiens
Source: Harmonizome dataset TISSUES Curated Tissue Protein Expression Evidence Scores
Set type: tissue
Association: protein-tissue associations by integrating evidence from manual literature curation
Measurement: association by literature curation

Genes (74):
HLA-DRB1, SLF2, ABCB9, SIGMAR1, ARHGEF39, MPHOSPH8, CD44, ABCB10, PTCRA, TSC1, CEP78, AXIN2, TSC2, KIAA0586, PON1, ATXN7, CEP63, CEP57, CEP76, RFXANK, SF3B2, EDRF1, SDCCAG8, CEP70, SASS6,
LILRB1, CSF1, TAPBP, MPHOSPH9, VPS13B, CEP135, CEP131, FANCA, HAUS2, GLA, CRNKL1, CEP290, SBF1, RFXAP, AHCTF1, KAT5, ALMS1, SSNA1, OAS1, CEP41, CCP110, CEP72, CEP192, MPHOSPH6, FANCD2,
CHAF1B, CCHCR1, CEP68, GLG1, CROCC, SLC35A2, IFNA21, TCFL5, RFX5, IFNA17, CEP43, CEP350, VPS13A, PRPS1, OFD1, PLCG2, LIG1, FOXM1, TRPV2, CDK5RAP2, RNF41, ITGB2, GRM3, CEP164

Set: lymphoblast
Often referred to as a blast cell. Unlike other usages of the suffix -blast a lymphoblast is a further differentiation of a lymphocyte, T- or B-, occasioned by an antigenic stimulus. The lymphoblast usually develops by enlargement of a lymphocyte, active re-entry to the S phase of the cell cycle, mitogenesis and production of much m-RNA and ribosomes. (BRENDA Tissue and Enzyme Source Ontology, BTO_0000772)
